# retinitis pigmentosa 57

Organism: Xenopus laevis
Source: Alliance of Genome Resources disease annotations
Evidence codes: IEA electronic annotation

A retinitis pigmentosa that has material basis in mutation in the PDE6G gene on chromosome 17q25.3.

Associated genes (2):
- pde6g.L (phosphodiesterase 6G L homeolog): implicated via orthology, IEA based on PDE6G (Hsa)
- pde6g.S (phosphodiesterase 6G S homeolog): implicated via orthology, IEA based on PDE6G (Hsa)

Identifier: DOID:0110407
Synonyms: PDE6G-RELATED DISORDERS; PDE6G retinitis pigmentosa; RP57
Parent terms: is a autosomal recessive disease; is a retinitis pigmentosa
